Organism: Canis lupus familiaris
Source: Gene Ontology annotations
Aspect: molecular function
Evidence codes: IEA electronic annotation

Genes annotated directly (2):
- SOAT2: enables, IEA
- SOAT1: enables, IEA

Further genes annotated to more specific terms (1):
- ACAT1 (acetyl-CoA acetyltransferase 1)

GO term: sterol O-acyltransferase activity
Catalysis of the reaction: a long-chain fatty acyl-CoA + a sterol = a sterol ester + CoA.
Identifier: GO:0004772
Parent terms: is a acyltransferase activity, transferring groups other than amino-acyl groups
Child terms with annotated genes: cholesterol O-acyltransferase activity (3)
